Set: Sunitinib
Species: Homo sapiens
Database: Harmonizome dataset HMDB Metabolites of Enzymes
Description: A pyrrole that has formula C22H27FN4O2. (Chemical Entities of Biological Interest Ontology, CHEBI_38940)
Link: http://www.hmdb.ca/metabolites/HMDB15397
Set type: metabolite
Association: protein-metabolite associations by manual literature curation
Measurement: association by literature curation

Genes (15):
- ABCB1 (ATP binding cassette subfamily B member 1)
- ABCC2 (ATP binding cassette subfamily C member 2)
- ABCC4 (ATP binding cassette subfamily C member 4 (PEL blood group))
- ABCG2 (ATP binding cassette subfamily G member 2 (JR blood group))
- CSF1R (colony stimulating factor 1 receptor)
- CYP3A4 (cytochrome P450 family 3 subfamily A member 4)
- CYP3A5 (cytochrome P450 family 3 subfamily A member 5)
- CYP3A7 (cytochrome P450 family 3 subfamily A member 7)
- FLT1 (fms related receptor tyrosine kinase 1)
- FLT3 (fms related receptor tyrosine kinase 3)
- FLT4 (fms related receptor tyrosine kinase 4)
- KDR (kinase insert domain receptor)
- KIT (KIT proto-oncogene, receptor tyrosine kinase)
- PDGFRA (platelet derived growth factor receptor alpha)
- PDGFRB (platelet derived growth factor receptor beta)
